cysteinyl-tRNA aminoacylation
Macaca mulatta, Gene Ontology annotations

The process of coupling L-cysteine to cysteinyl-tRNA, catalyzed by cysteinyl-tRNA synthetase. A cysteinyl-tRNA synthetase is a class-I synthetase. The activated amino acid is transferred to the 2'-OH group of a cysteine-accepting tRNA. The 2'-O-aminoacyl-tRNA will ultimately migrate to the 3' position via transesterification.

Identifier: GO:0006423
Parent terms: is a tRNA aminoacylation for protein translation
Aspect: biological process
Evidence codes: IEA electronic annotation

Genes annotated directly (2):
- CARS1 (cysteinyl-tRNA synthetase 1): involved in, IEA
- CARS2 (cysteinyl-tRNA synthetase 2, mitochondrial): involved in, IEA
